Set: regulation of heart morphogenesis
Species: Homo sapiens
Database: Harmonizome dataset GO Biological Process Annotations 2015
Description: Any process that modulates the frequency, rate or extent of heart morphogenesis. (Gene Ontology, GO_2000826)
Link: http://amigo.geneontology.org/amigo/term/GO:2000826
Set type: biological process

Genes (20):
- BMP10 (bone morphogenetic protein 10)
- BMP4 (bone morphogenetic protein 4)
- CTNNB1 (catenin beta 1)
- EYA1 (EYA transcriptional coactivator and phosphatase 1)
- FOXC1 (forkhead box C1)
- FOXC2 (forkhead box C2)
- HAND2 (heart and neural crest derivatives expressed 2)
- HES1 (hes family bHLH transcription factor 1)
- ISL1 (ISL LIM homeobox 1)
- LRP6 (LDL receptor related protein 6)
- RBPJ (recombination signal binding protein for immunoglobulin kappa J region)
- RNF207 (ring finger protein 207)
- SIX1 (SIX homeobox 1)
- SMAD4 (SMAD family member 4)
- SMO (smoothened, frizzled class receptor)
- SOX9 (SRY-box transcription factor 9)
- TBX1 (T-box transcription factor 1)
- TBX2 (T-box transcription factor 2)
- TBX5 (T-box transcription factor 5)
- TWIST1 (twist family bHLH transcription factor 1)
